Compound: Nsc267697
Species: Homo sapiens
Database: Probes & Drugs

Targets (4):
- MTNR1A (melatonin receptor 1A): biochemical pActivity 5.28
- ALDH1A1 (aldehyde dehydrogenase 1 family member A1): biochemical pActivity 4.45
- FTL (ferritin light chain): biochemical pActivity 4.8
- KDM4E (lysine demethylase 4E): biochemical pActivity 4.55
